GO0034504 protein localization to nucleus
Rattus norvegicus, miEAA, miRWalk GO mature

microRNAs (3):
- rno-miR-133a-3p
- rno-miR-144-3p
- rno-miR-29b-3p
